Organism: Candida tropicalis MYA-3404
Source: Gene Ontology annotations
Aspect: molecular function
Evidence codes: IEA electronic annotation

Genes annotated directly (1):
- IDI1: enables, IEA

GO term: isopentenyl-diphosphate delta-isomerase activity
Catalysis of the reaction: isopentenyl diphosphate = dimethylallyl diphosphate.
Identifier: GO:0004452
Synonyms: isopentenyl-diphosphate D-isomerase activity
Parent terms: is a intramolecular oxidoreductase activity, transposing C=C bonds
